Transcription factor: MEF2A (myocyte enhancer factor 2A)
Species: Homo sapiens
Database: ChEA3 tissue library, ovary
Content: genes co-expressed with the factor in samples of this tissue

Co-expressed genes (300):
HSDL1, AC079781.8, BNIP3P20, PKD2, PES1P1, ANKRD54P1, RP11-475I24.7, SPMIP9, RP11-528A10.1, RP11-167N4.5, OR4K3, RP11-497J7.2, RP11-96L14.8, OR8A2P, RP11-545A16.3, MTCYBP11, IPPKP1, ABC7-481722F1.1, RP1-20N18.4, RP11-440I14.4, RPS4XP4, RP11-349A22.2, GS1-388B5.4, RABEPKP1, DNM1P30,
NEU2, KRT19P3, OR5L1, LMAN1L, MTCO1P54, PSMC1P6, OPN1MW, ABCD1P4, AC017104.4, CHRNA3, PROKR1, UBE2QL1, OR11Q1P, KCNK16, RP11-1166P10.6, CACNG2, RP11-74E24.2, IGSF21, RP4-614C10.5, RP11-640N20.6, OR6N1, MICOS10-NBL1, DUX4L34, MAPK14, LRIT2,
H2BC16P, ASS1P4, RAB5B, RP11-261C10.7, FKBP4P7, RBPMS2P1, EIF4BP8, RP11-529H20.3, RP11-298C3.2, SLC25A1P3, ERICH4, ARL2BPP3, CEACAMP11, IGKV1D-12, TPT1P12, AC068491.3, AMZ2P1, ACP7, RP11-434I12.5, OR1F12P, RCC2P5, UNGP3, RP11-12M9.3, PCGF6, AUH,
RP5-988G15.1, RP11-30M20.1, PPP1R26P4, AC004899.3, RP11-128B16.5, PLN, PABPC1P13, AC125238.3, TSGA10IP, MRPL9P1, GRIN1, RP11-292B8.2, FAM186B, RP11-402P6.9, CTRB2, CTD-2550O8.7, RP11-356O24.1, FCER2, TUBBP6, BRINP1, TSPY5P, ARHGAP36, RP11-638L3.4, FTLP10, RPL26P19,
PSAT1P4, RP11-109P14.2, TMBIM7P, ADH5P3, RPGR, AC090283.3, FAM222A, NACA2, HSFX2, AC020983.5, MAPK8IP2, EIF4A2P5, NARS1P2, AC000077.2, ZBTB4, GS1-590J6.2, RP11-552J9.14, LARP1BP2, RP11-345J4.3, TMEM74B, HAND2, TRIM56, RP3-382I10.3, RP4-791K14.2, TRGV9,
HOXC4, RPL19P20, CERKL, RP11-820K3.2, FMN1, IL40, RPL7P22, RP11-86K22.1, RP11-76E16.2, FAM234A, ZKSCAN7, NLK, EGR4, ZC2HC1A, DLGAP4, FAM24A, HSPB9, ALG1L2, KLK2, NANOGP7, OR8B3, ST3GAL1P1, CH17-125A10.1, LPAR5, AC064836.3,
NOTO, TPRN, CD300LG, PRAMENP, TAAR8, C5AR2, UBQLN2, PPP6R1, RAB15, OR4A21P, PRUNE1P1, PRSS40A, AC136289.1, DNAAF6, DDX3P3, RP11-644F5.15, BRD7P6, RNF113B, CNPY4, RP11-347C12.3, RP3-359N14.1, RBM8B, CDCP2, POLR2J4, CDH26,
YBX1P4, REG4, CTB-60B18.23, SYBU, RP11-402L1.12, PRR9, ARMC3, PCNX4, ETV7, RLN1, RPL5P1, RP11-56P9.8, ARID5A, ARPIN, INKA2, AC002985.3, FOXA1, RP11-542C16.2, ZNF677, HOXC6, RP11-10D7.5, PPARGC1B, A4GALT, VPS50, OR9G9,
CH17-60O17.7, MEX3C, TRIM61, APH1B, EPHA6, LYSMD4, SLC25A44, KRT80, CCDC85A, RP11-434D2.9, ST8SIA3, GARIN5A, RP11-56P9.10, SHH, LYPLA2P2, RP11-164C12.1, ZNF485, CCL15, HEYL, OR4F16, OR4F29, IQCE, IGKV2OR22-4, RP11-561C5.4, LTO1,
DAGLA, HRH2, RP11-54D18.2, PPFIBP2, CHD3, TIGD3, CA8, TSLIG3B, CALCOCO2, RAD54L2, HMGB3P15, HNRNPA1P62, IREB2, RP11-214N16.2, AC213203.1, AL353662.1, TCEA1P3, RHOXF1P1, LHX5, RP11-73M18.11, GPRASP1, TMIE, CRX, BAZ1B, DYM,
SETDB1, RP11-81A22.5, FRMD3, BLACE, C22orf15, CCDC184, SOST, RSBN1L, AGAP13P, RPL34P26, TRIM26, RWDD4P1, LEMD3, MTND3P2, FEZ1, TMEM86A, R3HCC1, RP11-390K5.1, ZGPAT, ALOXE3, AC068044.1, ABC7-42418200C9.1, CCNB3P1, APPBP2, PGGT1BP1,
PRKCA, MEIS3P1, WDR31, ELAVL3, REV1, CTD-2272G21.2, RP11-798K23.3, UPK2, TNR, GM2A, GANC, SLC30A5, CAPN15, NMUR1, ELK4, CEACAM19, CTD-2542C24.2, MBD1, METRNL, FOXD4L6, PTPN4, RAD23B, UBR7, RNFT2, TNIP1
